Organism: Homo sapiens
Source: ChEA3 tissue library, adipose
Content: genes co-expressed with the factor in samples of this tissue

Co-expressed genes (300):
U82695.5, RP11-1023L17.2, ALG3P1, AC069513.1, RP11-989E6.11, SLC22A8, GOLGA6D, KLK4, APOC2, MUC6, USP17L11, GPR179, RP11-823P9.3, KRTAP10-10, HTR3C, GRM4, PRR36, ZDHHC22, GFY, KRTAP10-11, IGFN1, CPNE6, MUC12, OTOG, C19orf84,
FOXP3, U82671.8, SPATA31B1P, NCAN, RP11-404K5.2, RP11-24M17.5, MUC4, PNMA5, FGD5P1, GOLGA6L2, KCNJ9, DNM1P34, LL0XNC01-16G2.1, RASGEF1A, RP11-98J23.1, CYP2F1, MFRP, AC009299.4, KLK15, REXO1L6P, DNAJB8, KCNC1, LHFPL4, PLA2G2F, C3P1,
CT476828.21, CT476828.5, ZAN, PRR30, CYP2A13, NAT16, DNM1P31, MUC2, C10orf71, CACNA1F, ASIC4, DDX11L16, KLK3, SACK1C, CFAP99, MUC3A, ABC13-47488600E17.1, ZIC3, GNG13, POM121L3P, KNCN, TMEM179, LMX1B, POM121L6P, RTP5,
RP11-483E23.2, RP3-407E4.3, MUC17, PAX4, PGLYRP2, PAX2, SCRT2, GOLGA8G, FOXI2, MPIG6B, RP11-1379J22.7, HTR6, GRM2, CAPN13, RP11-794P6.2, KLK2, EPHA8, CABP2, FAM169BP, ST8SIA2, PRR21, CACNA1B, CGB7, ACTL11P, AMHR2,
DPYSL5, CHRNA4, TNFRSF13B, RP1L1, CYP2A7P1, RP11-216N14.5, LRTM2, AC105339.1, GOLGA6L1, LLNLR-304A6.2, TULP1, PPP2R2C, CARMIL3, JPH4, VAX1, SDR42E2, SLC12A3, SPATA31A1, GSX1, COX6B2, PLK5, HTR1A, HAP1, C16orf96, RP11-432M8.5,
REXO1L1P, TMEM91, CCDC33, PNCK, CALB1, ATP6V0CP1, SLC6A3, DAO, ERVW-2, TMPRSS6, RP11-814E24.1, RP11-104H15.12, ATP1A3, KRT42P, CATSPERG, PALM3, USP17L23, CACNG8, ZFHX2, SDK2, SLC23A1, COL2A1, RP11-147B8.4, SPMAP2, TUBB4A,
RP11-240B13.2, KCNH4, FOXB1, ACTL9, MROH7, SLC6A11, ODAD1, HOXB1, TREML2, OPN1MW, SPATA31E3P, PRR20C, PROM2, SLC6A7, GPR55, C13orf42, AQP6, KRT9, SPACA6, GABRP, RP11-797H7.1, RP11-798K23.3, ITIH6, AC026369.1, PLEKHD1,
GPR148, HRH3, ASCL1, HMGB1P39, ONECUT1, B3GALT5, MUC5B, GOLGA6L7, LPO, SCGB3A2, SLC6A10P, FOXG1, TTBK1, FOXN1, GOLGA6L17P, CIMIP5, STRC, KRTAP10-9, TMEM235, OPTC, GABRQ, TBX6, FBN3, RP11-382D8.5, MUC5AC,
CCDC27, DISP3, MAB21L4, MAGEC3, PRSS27, CUX2, SLC34A1, OTX1, HCN4, AC079355.1, MUCL3, GGT3P, AVPR1B, MAGEA4, SCN2B, IFNL3, IGFL1, KLHL35, ONECUT3, SRRM1P3, TLCD3B, BSND, ODAD3, DBF4B, GOLGA6L6,
KCNA7, TFAP2D, ABHD12B, MAPK4, RP11-21G15.1, DMBX1, NTRK1, SRRM4, SPATA31A7, AC008132.13, BEGAIN, AL356289.1, ACTL6B, DUOXA1, KASH5, FAM221B, EPS8L3, TTLL8, KLHL40, CRX, MAGIX, NIBAN3, POU2AF1, FAM180B, NOS1,
DNAH2, HOXB13, CARMIL2, GOLGA6L22, OR10H5, KCNT1, LRFN2, SIAH3, GAB4, DUOX2, KLK14, RP11-12A20.7, AC114783.1, ANKLE1, SAXO5, IGLON5, MAST1, RSPH10B2, FGF22, RP11-452D2.2, SYT3, RP11-342M3.2, KIR3DL2, SSX2, PCSK5,
SCRT1, RTBDN, KRT3, TTC9B, IGDCC3, CFAP74, HHLA1, ESPNP, CT476828.20, FEV, INHBC, SLC5A5, SLC47A2, AC018865.5, GJB4, SOHLH1, EIF4E1B, CHD5, NALF2, PSMB11, LRTOMT, MAP3K15, CYP8B1, TLX1, PRSS33

Transcription factor: EMX1 (empty spiracles homeobox 1)
